Organism: Homo sapiens
Source: Enrichr library Virus-Host PPI P-HIPSTer 2020
Set type: human proteins that interact, or are predicted to interact, with a virus or viral protein
Resource: http://phipster.org/

Genes (41):
- APOH (apolipoprotein H)
- APP (amyloid beta precursor protein)
- ARRB2 (arrestin beta 2)
- ATM (ATM serine/threonine kinase)
- B2M (beta-2-microglobulin)
- BAG3 (BAG cochaperone 3)
- BRCA1 (BRCA1 DNA repair associated)
- C2 (complement C2)
- C4BPA (complement component 4 binding protein alpha)
- CD46 (CD46 molecule)
- CD55 (CD55 molecule (Cromer blood group))
- CD8A (CD8 subunit alpha)
- CDKN2A (cyclin dependent kinase inhibitor 2A)
- CFH (complement factor H)
- CSMD1 (CUB and Sushi multiple domains 1)
- CSMD3 (CUB and Sushi multiple domains 3)
- CXADR (CXADR cell adhesion molecule)
- EGFR (epidermal growth factor receptor)
- EP300 (EP300 lysine acetyltransferase)
- FN1 (fibronectin 1)
- GRB2 (growth factor receptor bound protein 2)
- HLA-DMA (major histocompatibility complex, class II, DM alpha)
- ILK (integrin linked kinase)
- MASP2 (MBL associated serine protease 2)
- NOTCH1 (notch receptor 1)
- SELE (selectin E)
- SELP (selectin P)
- SEZ6L (seizure related 6 homolog like)
- SFN (stratifin)
- SRC (SRC proto-oncogene, non-receptor tyrosine kinase)
- STAT1 (signal transducer and activator of transcription 1)
- STAT3 (signal transducer and activator of transcription 3)
- SVEP1 (sushi, von Willebrand factor type A, EGF and pentraxin domain containing 1)
- VCAM1 (vascular cell adhesion molecule 1)
- VSIG8 (V-set and immunoglobulin domain containing 8)
- YWHAB (tyrosine 3-monooxygenase/tryptophan 5-monooxygenase activation protein beta)
- YWHAE (tyrosine 3-monooxygenase/tryptophan 5-monooxygenase activation protein epsilon)
- YWHAG (tyrosine 3-monooxygenase/tryptophan 5-monooxygenase activation protein gamma)
- YWHAH (tyrosine 3-monooxygenase/tryptophan 5-monooxygenase activation protein eta)
- YWHAQ (tyrosine 3-monooxygenase/tryptophan 5-monooxygenase activation protein theta)
- YWHAZ (tyrosine 3-monooxygenase/tryptophan 5-monooxygenase activation protein zeta)

Set: Human adenovirus 34 fiber protein (gene: L5)
